Coremiocnemis tropix: curated Gene Ontology annotations
Source: UniProt-GOA
Evidence codes: EXP inferred from experiment

extracellular region (cellular component, GO:0005576)
- P0DL77 (U1-theraphotoxin-Ct1a): located in, EXP PMID:27793656
- P0DL78 (U1-theraphotoxin-Ct1b): located in, EXP PMID:27793656
